Organism: Caenorhabditis elegans
Source: Alliance of Genome Resources curated wild-type expression

Genes expressed here (3):
- egl-18 (Putative transcription factor egl-18): (Nematoda Life Stage, in situ reporter) PMID:11532911
- elt-6 (Transcription factor elt-6): (Nematoda Life Stage, in situ reporter) PMID:11532911
- hlh-2 (Helix-loop-helix protein hlh-2): (Nematoda Life Stage, immunohistochemistry) PMID:9187144

Structure: ABalapaap
embryonic cell
Identifier: WBbt:0006217
Parent terms: is a embryonic cell
